regulation of adipose tissue development
Homo sapiens, Harmonizome dataset GO Biological Process Annotations 2023

Link: http://amigo.geneontology.org/amigo/term/GO_1904177
Set type: biological process
Association: gene-biological process associations from curated gene annotations
Measurement: association by literature curation

Genes (12):
- LCP1 (lymphocyte cytosolic protein 1)
- PRKAA1 (protein kinase AMP-activated catalytic subunit alpha 1)
- TRPM4 (transient receptor potential cation channel subfamily M member 4)
- SORL1 (sortilin related receptor 1)
- PLAAT3 (phospholipase A and acyltransferase 3)
- KLF7 (KLF transcription factor 7)
- NCOA2 (nuclear receptor coactivator 2)
- NCOA1 (nuclear receptor coactivator 1)
- PPARG (peroxisome proliferator activated receptor gamma)
- PARP1 (poly(ADP-ribose) polymerase 1)
- SIRT1 (sirtuin 1)
- SPI1 (Spi-1 proto-oncogene)
